# 5,10-Methylenetetrahydrofolate reductase deficiency

Organism: Homo sapiens
Source: DisGeNET, all sources
Class: Disease or Syndrome

Score below 0.1, mostly text-mined (6):
- MTHFR (methylenetetrahydrofolate reductase)
- F2 (coagulation factor II, thrombin)
- F5 (coagulation factor V)
- ACE (angiotensin I converting enzyme)
- MEST (mesoderm specific transcript)
- MEG3 (maternally expressed 3)

UMLS: C0268615
